Organism: Homo sapiens
Source: CellMarker 2.0
Tissue: Brain
Condition: Glioma

Marker genes (2):
- IL17A (interleukin 17A): experiment (PMID 34267752)
- STAT3 (signal transducer and activator of transcription 3): experiment (PMID 34267752)

Cell type: T helper 17(Th17) cell, Brain, Glioma
Cell Ontology: CL:0000899
Papers: EVA1C Is a Potential Prognostic Biomarker and Correlated With Immune Infiltration Levels in WHO Grade II/III Glioma. Frontiers in immunology 2021 (PMID 34267752)
